Curated Gene Ontology annotations of one organism
Evidence codes: EXP inferred from experiment; IDA direct assay; IEP expression pattern; IMP mutant phenotype; IPI physical interaction; ISS sequence or structural similarity

cytoplasm (cellular component, GO:0005737)
- eIF4E (Eukaryotic translation initiation factor 4E-1): located in, ISS

nucleus (cellular component, GO:0005634)
- eIF4E: located in, ISS

3-aminomethylindole N-methyltransferase activity (molecular function, GO:0102913)
- Q96565 (3-aminomethylindole N-methyltransferase): enables, IDA PMID:16930646; enables, EXP PMID:16664431

RNA binding (molecular function, GO:0003723)
- eIF4E: enables, ISS

UDP-glycosyltransferase activity (molecular function, GO:0008194)
- M0Y4P1 (UDP-glucosyltransferase UGT13248): enables, IDA PMID:20521959

caffeate O-methyltransferase activity (molecular function, GO:0047763)
- Q96565: NOT enables, IDA PMID:16930646

identical protein binding (molecular function, GO:0042802)
- F2D891 (Ycf54): enables, IPI with UniProtKB:F2D891 PMID:24661504

molecular function activator activity (molecular function, GO:0140677)
- NAC013 (NAC domain-containing protein): enables, IMP PMID:21856750

protein binding (molecular function, GO:0005515)
- NAC013: enables, IPI with UniProtKB:F8KA94 PMID:21856750

translation initiation factor activity (molecular function, GO:0003743)
- eIF4E: enables, ISS

defense response to virus (biological process, GO:0051607)
- eIF4E: involved in, ISS

detoxification (biological process, GO:0098754)
- M0Y4P1: involved in, IDA PMID:20521959

response to abscisic acid (biological process, GO:0009737)
- Q96565: NOT involved in, IEP PMID:9524816

response to jasmonic acid (biological process, GO:0009753)
- Q96565: involved in, IEP PMID:9524816

response to temperature stimulus (biological process, GO:0009266)
- Q96565: involved in, IEP PMID:16664431

translational initiation (biological process, GO:0006413)
- eIF4E: involved in, ISS

Organism: Hordeum vulgare subsp. vulgare
